# forebrain midbrain boundary

Organism: Danio rerio
Source: FishEnrichr library Phenotype GeneRIF Predicted zscore
Set type: genes predicted for the term from their co-expression with genes already linked to it

Genes (102):
- shhb (sonic hedgehog signaling molecule b)
- isl2a (ISL LIM homeobox 2a)
- en2a (engrailed homeobox 2a)
- yap1 (Yes1 associated transcriptional regulator)
- greb1 (growth regulating estrogen receptor binding 1)
- col18a1a (collagen type XVIII alpha 1 chain a)
- wnt16 (wingless-type MMTV integration site family, member 16)
- pitx3 (paired-like homeodomain 3)
- sox9a (SRY-box transcription factor 9a)
- vsx2 (visual system homeobox 2)
- pou3f2b (POU class 3 homeobox 2b)
- cdkn1ca (cyclin dependent kinase inhibitor 1Ca)
- col4a5 (collagen type IV alpha 5 chain)
- nr2f1a (nuclear receptor subfamily 2, group F, member 1a)
- six3b (SIX homeobox 3b)
- cldn5a (claudin 5a)
- her8a (hairy-related 8a)
- nrarpa (NOTCH regulated ankyrin repeat protein a)
- cyp26c1 (cytochrome P450 family 26 subfamily C member 1)
- alcamb (activated leukocyte cell adhesion molecule b)
- ascl1b (achaete-scute family bHLH transcription factor 1b)
- mdka (midkine a)
- gli2a (GLI family zinc finger 2a)
- s1pr1 (sphingosine-1-phosphate receptor 1)
- cdx4 (caudal type homeobox 4)
- bhlhe22 (basic helix-loop-helix family, member e22)
- otx2b (orthodenticle homeobox 2b)
- plod1a (procollagen-lysine, 2-oxoglutarate 5-dioxygenase 1a)
- neurog1 (neurogenin 1)
- nanos1 (nanos homolog 1)
- frem1b (Fras1 related extracellular matrix 1b)
- boc (BOC cell adhesion associated, oncogene regulated)
- isl1a (ISL LIM homeobox 1a)
- sfrp5 (secreted frizzled-related protein 5)
- fzd7a (frizzled class receptor 7a)
- lfng (LFNG O-fucosylpeptide 3-beta-N-acetylglucosaminyltransferase)
- lmx1ba (LIM homeobox transcription factor 1, beta a)
- nkx6-1 (NK6 homeobox 1)
- wls (Wnt ligand secretion mediator)
- fabp7a (fatty acid binding protein 7, brain, a)
- fzd8a (frizzled class receptor 8a)
- hoxd4a (homeobox D4a)
- dla (deltaA)
- pcdh18b (protocadherin 18b)
- cdh2 (cadherin 2, type 1, N-cadherin (neuronal))
- sox2 (SRY-box transcription factor 2)
- gli1 (GLI family zinc finger 1)
- notch3 (notch receptor 3)
- ascl1a (achaete-scute family bHLH transcription factor 1a)
- lama1 (laminin subunit alpha 1)
- mespbb (mesoderm posterior bb)
- col4a6 (collagen, type IV, alpha 6)
- wnt2 (wingless-type MMTV integration site family member 2)
- serpinh1b (serpin peptidase inhibitor, clade H (heat shock protein 47), member 1b)
- nr2e1 (nuclear receptor subfamily 2, group E, member 1)
- meis1b (Meis homeobox 1 b)
- lamb1a (laminin subunit beta 1a)
- fezf2 (FEZ family zinc finger 2)
- olig4 (oligodendrocyte transcription factor 4)
- nog2 (noggin 2)
- ajuba (ajuba LIM protein)
- arxa (aristaless related homeobox a)
- mib1 (MIB E3 ubiquitin protein ligase 1)
- prdm12b (PR domain containing 12b)
- slit3 (slit homolog 3 (Drosophila))
- znf503 (zinc finger protein 503)
- ptch2 (patched 2)
- ackr3b (atypical chemokine receptor 3b)
- hes1 (hes family bHLH transcription factor 1)
- ebf3a (EBF transcription factor 3a)
- igf2bp1 (insulin like growth factor 2 mRNA binding protein 1)
- rax (retina and anterior neural fold homeobox)
- her12 (hairy-related 12)
- sox11a (SRY-box transcription factor 11a)
- epha4a (eph receptor A4a)
- cdon (cell adhesion associated, oncogene regulated)
- smo (smoothened, frizzled class receptor)
- vangl2 (VANGL planar cell polarity protein 2)
- her2 (hairy-related 2)
- sec31a (SEC31 homolog A, COPII coat complex component)
- hoxb1a (homeobox B1a)
- nkx6-2 (NK6 homeobox 2)
- tbx2b (T-box transcription factor 2b)
- dlx5a (distal-less homeobox 5a)
- fgfr2 (fibroblast growth factor receptor 2)
- jam3b (junctional adhesion molecule 3b)
- dbx1b (developing brain homeobox 1b)
- znf703 (zinc finger protein 703)
- dld (deltaD)
- foxc1a (forkhead box C1a)
- cxcl12b (C-X-C motif chemokine ligand 12b)
- meis3 (myeloid ecotropic viral integration site 3)
- ihhb (Indian hedgehog signaling molecule b)
- tfap2a (transcription factor AP-2 alpha)
- ntn1b (netrin 1b)
- gpc4 (glypican 4)
- dlx3b (distal-less homeobox 3b)
- rasl11b (RAS-like, family 11, member B)
- wnt5b (wingless-type MMTV integration site family, member 5b)
- nog1 (noggin 1)
- ewsr1a (EWS RNA binding protein 1a)
- hmx1 (H6 family homeobox 1)
